abnormal renal glomerulus basement membrane thickness
Mus musculus (genes given as human orthologs), Harmonizome dataset MPO Gene-Phenotype Associations

increased or decreased width of the layer of extracellular matrix that lies between the endothelium of the glomerular capillaries and the podocytes of the inner or visceral layer of the Bowman capsule (Mammalian Phenotype Ontology, MP_0011349)

Link: http://www.informatics.jax.org/searches/Phat.cgi?id=MP:0011349
Set type: phenotype
Association: gene-phenotype associations from phenotyping studies of knockout mice
Measurement: association by various assays depending on phenotype

Genes (22):
- AGER (advanced glycosylation end-product specific receptor)
- ASIP (agouti signaling protein)
- CD151 (CD151 molecule (Raph blood group))
- COL4A3 (collagen type IV alpha 3 chain)
- CRIM1 (cysteine rich transmembrane BMP regulator 1)
- DDR1 (discoidin domain receptor tyrosine kinase 1)
- E2F2 (E2F transcription factor 2)
- FAS (Fas cell surface death receptor)
- GDNF (glial cell derived neurotrophic factor)
- GRM1 (glutamate metabotropic receptor 1)
- INS (insulin)
- ITGA3 (integrin subunit alpha 3)
- LAMB2 (laminin subunit beta 2)
- LEP (leptin)
- LMX1B (LIM homeobox transcription factor 1 beta)
- MTSS1 (MTSS I-BAR domain containing 1)
- MYO1E (myosin IE)
- PKN1 (protein kinase N1)
- RRM2B (ribonucleotide reductase regulatory TP53 inducible subunit M2B)
- SMAD3 (SMAD family member 3)
- VEGFA (vascular endothelial growth factor A)
- WT1 (WT1 transcription factor)
